Organism: Homo sapiens
Source: Enrichr library Rare Diseases AutoRIF ARCHS4 Predictions
Set type: genes associated with a disease
Resource: https://amp.pharm.mssm.edu/geneshot/

Genes (200):
ABCA2, ABCB11, ABCB4, ACCSL, ACSM5, ACTL8, ADAM11, ADGRB2, ADH4, AFM, AGXT, AKR1C4, ANGPTL3, APOA5, APOF, ASPNAT, ATP2B2, ATP2B3, BRSK1, BSN, C11orf40, C3P1, C4BPA, C6, C8A,
C8B, C9, CADM3, CALM3, CAMK2A, CAMK2B, CASKIN1, CEND1, CFHR2, CFHR3, CFHR4, CFHR5, CHN1, CHRD, CHRM1, CLSTN3, CNTNAP1, CPB2, CPLX1, CPLX2, CYP2C8, CYP2C9, CYP2E1, CYP4A11, DIRAS1,
DIRAS2, DLG4, DNAJC6, DNM1, EBLN1, EIF4E1B, EPB41L1, F11, F9, FAIM2, FAM163B, FBXL16, FCN2, FGB, FTCD, GABRD, GDF9, GEMIN5, GNAO1, GRIN1, GRM4, GYS2, H1-8, HAO1, HCN2,
HPCAL4, HPR, HPX, HSD17B6, IQSEC3, ITIH1, ITIH4, KCNA2, KCNC1, KCNJ4, KCNJ9, KCNQ2, KCNS1, KCNT1, KIF1A, KIF5A, KLC2, KNDC1, KPNA7, LGI3, LMTK3, LYNX1, MAP1A, MAPK8IP1, MAPK8IP2,
MAT1A, MBL2, MGAT5B, MKRN6P, MTND4P20, MTURN, NCDN, NCS1, NDRG4, NGEF, NLRP11, NLRP13, NLRP4, NLRP5, NLRP9, NPM2, NPTXR, NRXN2, OGDHL, ORM1, ORM2, PABPN1L, PACSIN1, PADI6, PDE8B,
PDZD4, PHYHIP, PKD1, PLG, PNMA8B, PPFIA3, PPP2R2C, PREPL, PRKAR1B, PSD, RAB3A, RAB6B, RAP1GAP, RASGRF1, RIMS3, RP5-1187M17.10, RPH3A, SCAMP5, SCN2B, SEPTIN5, SH2D4A, SLC12A5, SLC17A7, SLC1A2, SLC22A1,
SLC22A17, SLC25A47, SLC6A17, SLC6A7, SLC8A2, SLCO1B1, SNAP25, SNAP91, SNCB, SPTAN1, SPTBN2, SPTBN4, STAB2, STX1B, STXBP1, SUPT20HL2, SV2B, SYN1, SYN2, SYNGR1, SYP, SYT2, SYT7, TAT, TEF,
TIAM1, TMEM151B, TPPP, TPRXL, TRIM77, TUBB4A, TUBB7P, TUBB8, TUBB8B, TUBB8P10, TUBB8P4, TUBB8P7, TUBB8P9, TUBBP5, UNC13A, UNC13C, VSNL1, WEE2, YWHAG, YWHAH, ZAR1L, ZHX3, ZNF840P, ZP2, ZP4

Gene list: Optic atrophy hearing loss and peripheral neuropathy autosomal dominant
